microRNA set: GO0004445 inositol polyphosphate 5 phosphatase activity
Species: Homo sapiens
Database: miEAA, miRWalk GO mature

microRNAs (14):
hsa-miR-103a-3p, hsa-miR-10a-5p, hsa-miR-1301-3p, hsa-miR-155-5p, hsa-miR-15b-5p, hsa-miR-16-5p, hsa-miR-26b-5p, hsa-miR-32-5p, hsa-miR-324-3p, hsa-miR-339-5p, hsa-miR-346, hsa-miR-425-5p, hsa-miR-92a-3p, hsa-miR-93-3p
